Organism: Mus musculus
Source: miEAA, miRTarBase mature

microRNAs (1):
mmu-miR-34a-5p

microRNA set: Vegfb
